microRNA set: Tet3
Species: Mus musculus
Database: miEAA, miRTarBase mature

microRNAs (6):
- mmu-miR-297b-3p
- mmu-miR-466a-3p
- mmu-miR-466d-3p
- mmu-miR-466e-3p
- mmu-miR-466l-3p
- mmu-miR-467g
